Organism: Homo sapiens
Source: Enrichr library Virus-Host PPI P-HIPSTer 2020
Set type: human proteins that interact, or are predicted to interact, with a virus or viral protein
Resource: http://phipster.org/

Genes (53):
ABL1 APP ATM BAG3 BRCA1 CALR CBX5 CD8A CDK2 CSNK2A1 CTNNB1 CUL1 CUL3 DIAPH1 ELAVL1 EP300 ESR1 EVL EZR FASLG FN1 GRB2 GSK3B HSP90AA1 HSP90AB1
LILRB1 MSN NPM1 PFAS PKM PLEC SFN SQSTM1 SRC SRPK2 STAT1 STAT3 SUMO2 TAP2 TERF1 TERF2 TP53 TRAF2 TRIB3 VARS1 VCAM1 VCP YWHAB YWHAE YWHAG
YWHAH YWHAQ YWHAZ

Gene list: Norovirus Hu/GII-4/CGMH17/2007/TW full_polyprotein 1..1699
